GO term: positive regulation of caveolin-mediated endocytosis
Species: Canis lupus familiaris
Database: Gene Ontology annotations
Description: Any process that activates or increases the frequency, rate or extent of caveolin-mediated endocytosis.
Identifier: GO:2001288
Synonyms: positive regulation of caveolae-dependent endocytosis; positive regulation of caveolae-mediated endocytosis; positive regulation of caveolin-dependent endocytosis
Parent terms: is a positive regulation of endocytosis; is a regulation of caveolin-mediated endocytosis
Regulates: positively regulates caveolin-mediated endocytosis
Aspect: biological process
Evidence codes: IEA electronic annotation; ISS sequence or structural similarity

Genes annotated directly (1):
- CLN3 (CLN3 lysosomal/endosomal transmembrane protein, battenin): involved in, IEA; ISS
